# GOBP_NEGATIVE_REGULATION_OF_MORPHOGENESIS_OF_AN_EPITHELIUM

Organism: Homo sapiens
Source: MSigDB 2026.2.Hs, GO biological process

negative regulation of morphogenesis of an epithelium

Members (7):
BMP4 CTNND1 MIR21 SULF1 TACSTD2 TBX2 TNF

Exact source: GO:1905331
